Organism: Homo sapiens
Source: DSigDB
Evidence: kinase inhibitor profiling, GSK panel

Targets (1):
- CLK2 (CDC like kinase 2): 7.94% of control activity at 1uM

Compound: GW819077X
